microRNA set: SPTAN1
Species: Homo sapiens
Database: miEAA, NPInter precursor

microRNAs (2):
hsa-mir-150, hsa-mir-421
